ChIP_SETDB1_19884255
Homo sapiens, Harmonizome dataset ESCAPE Omics Signatures of Genes and Proteins for Stem Cells

Study: PMID:19884255
Set type: PubMedID
Association: gene-PubMedID associations by PubMedID of publication reporting gene signature
Measurement: association by data aggregation

Genes (1938):
EDNRB, SRD5A3, ST8SIA1, SLC6A6, OVOL1, LCK, PDIA3, ATCAY, H4C1, ENKUR, RAX, OLA1, ANKZF1, TUFM, FBXO46, GFM2, XRCC1, COLEC12, SFRP1, PDS5B, KCNK6, MPLKIP, CDK5RAP3, ASPHD2, EIF4EBP2,
HDAC7, THOC6, DLG1, RBBP5, PTGER2, ATG9B, TK2, TRIM72, FAM117B, C6orf47, GTPBP2, HLA-G, HDHD3, TBKBP1, GOLGA7, PNPLA1, GNL1, AHCYL2, PGS1, PDLIM1, PIAS3, SLCO2B1, EIF3H, MOB3C, PEX2,
HMGA1, SMAD5, FBLN1, IMPACT, NFKB1, KREMEN2, KIF5C, MYC, OASL, TM7SF3, BSX, AP3M1, NDUFS7, KRTAP10-7, ATF2, LRRC2, ING5, SURF6, KCNQ5, AMZ1, AGPAT4, HOXB1, UGCG, SLC16A6, RASIP1,
RNF207, DEF6, PCDHGB4, VAT1, UBE3C, STRN4, LTN1, RPL37, SLC16A13, COPS5, PMM2, PADI6, ATP13A2, C21orf91, MVB12B, KCNG1, RFWD3, SMIM14, STK17B, APAF1, JAM2, TGOLN2, RPS15, NIN, CBLN4,
MDFI, CLCN6, UBE3D, PNPLA5, IGSF9, INSM1, DBP, ZNF22, IQCE, TCFL5, RALGPS2, AHNAK, KCTD8, ABTB3, PJA1, RPS29, NEFM, SLC39A10, SKI, SUMF2, TLE3, SNAPC2, PGD, PBX2, PROZ,
PRMT5, ATP6V0D1, GART, DOT1L, AGRP, MOGAT2, CDK14, ARHGEF19, PLAUR, MLLT6, DTX4, KLHL28, ALMS1, ADAMTS10, GPR180, COMMD6, SLC35B2, ASXL2, PSMB5, SUSD5, FOXP4, FMNL2, ACOT7, VPS41, IPO9,
TEC, OAZ1, PELP1, PRMT6, EMC3, PRDM2, SLC10A7, PLA2G1B, PRKCH, GMPPA, LIPA, C12orf43, DCUN1D4, PLEKHA4, PIRT, ELFN2, RASL10A, FOXN4, DOC2B, SIPA1, B3GAT2, FRS2, MAPKAPK2, ZC3H7A, CHAF1A,
PTS, LYRM7, INO80B, SLC71A2, SFXN3, EIF3M, WDSUB1, ITPRID2, GPR45, YWHAZ, TK1, PPP1R9A, ZNF263, REEP4, ZNF770, LEMD1, DCXR, SUPT3H, PRELID3B, RBMX, RCN3, COBLL1, PAX7, SHROOM3, CD52,
SLC22A13, SRRM2, SYNGR1, LDLRAP1, AIRE, CORT, XTBD1, LRRC47, ZPBP, DACT2, GJB2, SLC12A4, N4BP2, COL1A1, CCBE1, SLC46A1, CRIP3, TRMT1, HMG20B, EIF3D, EMC9, HMGN3, BOLL, C11orf91, TTF2,
RTN4RL2, SHMT1, POLR1D, TMEM147, RBM24, GDF11, ATG9A, LHFPL3, AIMP1, MAP2K7, DSCAML1, ABCB10, SMTNL2, METTL4, DMAC2L, THNSL1, HLCS, FEM1A, ZNF395, NRBF2, VPS16, AHSA1, SUSD2, ENGASE, CIT,
MACROD2, NUAK1, ALDOC, FBXL4, GLDN, ANLN, C1orf216, CFL1, NSD1, PRMT8, CASTOR1, ZBTB12, ARID5B, SLC35B3, PROSER2, BARX2, TMEM186, AMPD3, FKBP10, DNAJB3P, PCDHGB7, GLRX, DPEP1, PIANP, LMBRD1,
SLC44A5, AEBP2, SPATA33, FBXO31, ELOVL6, ZBTB7B, SLC5A3, CIC, RPLP2, SYNCRIP, RSAD1, TJP3, TMEM14A, MRI1, MFAP3L, EPB41L3, PLOD2, UBE3B, SFR1, GSKIP, IQGAP3, FPGS, GLS, DDX50, OS9,
KHDRBS2, KCNE1, DHX35, SPCS3, GRN, SRRM4, PIDD1, CCR8, GPA33, ZBTB45, CCDC184, BUD23, PCDHGA11, MAP2K3, UBALD2, COMMD9, TANC2, FXYD3, CCDC158, ZNF267, CHST8, STAMBP, ZNF205, CLEC18B, SCN1B,
KMT2C, SLC5A5, UBC, RDX, NETO2, NPEPPS, SHLD2, KCNV2, HSD17B2, WNT10B, SIRT1, CBR3, TMEM260, CKLF, SIAH1, SIM1, MAN2A2, ZNF467, PANX1, PRR3, SMARCAD1, TMEM68, ANKFY1, MGAT3, DMBX1,
DMTN, SP4, CHD5, RNPEPL1, ARHGEF2, NEK6, ADCY8, FAAP24, BAZ2A, HMGN1, LAMC3, ANKRD24, RANBP1, ARPC4, PLP2, PDGFB, HOGA1, FBXO6, SNAI1, SRP9, PUF60, OSBP, TIPARP, GMFB, DUX4,
SULF1, COPRS, NUP210, SLC17A9, HELZ, KIF5A, TAF6, DYNC1I2, VTCN1, CPSF4L, PIK3C3, RPRD1B, CNPY4, KIF26A, KIFC3, WDR86, PARP14, OVOL2, ARFGEF1, ZBTB7A, ORAI1, ADAT1, CDK5R1, EIF4E, ALDOA,
DZANK1, CASTOR3P, PTCH1, SALL3, MAD2L2, IPPK, DAB1, NFAM1, SUMO3, DVL2, RFXAP, SLC20A1, OPRK1, TMEM239, DAZAP1, SLC26A5, MED18, HNRNPH1, RPS15A, HM13, WNT6, LTB4R2, KPNA2, WBP1, SPG7,
PUS3, CCND3, AKTIP, SUMO2, TOR1AIP1, GTF2H2, RPS14, SPO11, WFIKKN1, PCDHGA5, TXNDC17, LAT, MANBAL, MUL1, CFAP410, SMG9, HMX2, ADCY3, NMRAL1, ITPRIPL2, ATOX1, SFXN1, ANKRD40, RICTOR, TNFRSF25,
ERICH2, CDK12, PLVAP, FUT2BP, NID2, EIF3C, B3GNT7, ERGIC2, GNAI3, RFX3, CEP95, MFSD11, ABLIM2, CBLN1, LHX9, MCM9, KBTBD12, TMEM278, CD248, TNNI3, EPPK1, TSLIG1, ADAP1, POLE4, GPR162,
DBNDD1, GSG1L, CSNK2A1, EMC7, BLCAP, MARS1, GPAA1, IFT38, PLEKHF1, COXFA4L2, SNAP23, SNX18, GFOD2, ZNF526, TUBB, ALDH1A2, ZCCHC3, ALOX15, SMIM24, DCTN6, EFNB1, POLL, HACD1, ERN1, AMMECR1,
PDCD7, TNRC6B, IER5L, TRADD, FAM78A, ZNF519, DIPK1A, COQ10A, PTPN6, RRN3, PIK3R1, KMT2A, PPM1H, DGCR2, WNK1, DPEP3, MFSD8, ATP9A, AJUBA, MED30, SEC14L1, PEX11G, ORC2, SERPING1, SNF8,
AAK1, N4BP3, POMT2, AGPAT2, MTMR2, FBXO48, SEMA3F, NFRKB, ZNF296, NR2F6, TRIM6, BHLHE40, CSNK2B, INCA1, DNAAF9, IRX4, HILPDA, ASB16, SRRT, AGK, RELA, PPM1A, OLFML3, SRM, INPP5F,
RPUSD1, DSE, FBXL15, GPR146, KAZALD1, CHD2, CKB, PSEN1, UMOD, SLC25A11, ARL8A, IGSF21, PARD6B, PAQR8, ACVRL1, BPGM, FGF21, TUBA8, SEMA6A, EPN1, TM6SF2, USP29, CD164L2, GPC6, ZBTB34,
CXXC1, PPP1R15A, RABGEF1, CEP89, PDIK1L, NRSN2, CHST7, FNDC3A, EIF2AK3, KANSL3, ZMYND8, PIGS, PODXL2, CTNNB1, ST3GAL4, APOC4, SCFD1, CCDC43, ANAPC11, FOXR1, NSUN2, BAG3, GLUD1, TOMM6, KCNJ10,
COASY, PCDH9, SLC1A3, ZPBP2, LMBR1, TRIM46, BMPR2, PTPN14, SYNDIG1, HSD17B14, BNIP3, EBF4, TIPE1, CAT, PAK5, FAM184A, E2F3, GPC2, GSC, DISP3, ZNF703, SLC16A11, TMEM243, GATA2, FOXD1,
HSPD1, MYO1E, CALHM6, DNAJB4, TXLNG, DYNC1H1, SHISA5, TRIM29, TMEM88, PLEKHG1, AQP12A, C9orf152, SLC16A8, THYN1, NEGR1, DRC4, FOXQ1, ZSCAN10, TREX1, ARV1, RUSF1, KLHL22, DYNC1LI2, CRYBB3, SHANK3,
GSTM2, TCL1A, SAP18, PCDHGB6, ID3, BMI1, SEPHS2, KICS2, FBXO30, KDM3A, FUBP1, SUPT4H1, GNAS, ARMCX1, FOXC2, AKAP12, DDX5, MAD2L1, ARHGAP27, TGS1, HIPK4, P3H3, DPF1, TBCK, TYW5,
ODAD4, PSMD6, OXR1, CLDN7, SMG5, EFNA1, MASP2, RPS17, EGLN2, GNA15, LRRC10, ID4, C9orf78, PIP5K1C, CMKLR1, DNMT3A, H2AZ1, UPK2, FCHO1, USP7, PLS1, TADA3, ITGA7, PLA2G5, GANAB,
THRA, ZNF443, E2F2, LTA4H, MLPH, TRPM7, VEZT, UNC13D, GGNBP1, MEAK7, CD151, FBXO15, GTF3C5, NR0B1, DIDO1, SIRT6, PCDHGA3, AGAP2, TNFRSF12A, KCTD10, CHRNB2, BIN1, PSMB9, PCDHGA10, MAPK7,
PANK4, FANCM, TBX3, ASS1, RTRAF, TMEM59, YWHAE, PEBP1, SAMD10, VPS4A, EPOP, PHF21A, ACOT1, PAQR4, HDGF, MRPL55, ZNF326, PGC, GNB2, HOXA6, FASN, FGF6, LYRM9, NOL12, ELL2,
CCNK, LAMB2, CABLES2, ITGA6, CHRM4, APLP1, TBC1D32, PCOLCE2, UBP1, CYBA, TIAL1, CAPN5, EPOR, PRKCSH, PABPN1, RGL3, TRIM28, MAST2, SCARB1, MAFB, POLR3F, GRTP1, SPRING1, ARL5C, UNC5D,
DPYSL2, LNX2, GPSM3, ARPC5, NR0B2, SNRPB2, BTN1A1, GCAT, PEX26, ZNF91, C2orf76, ATF4, BRD8, MCPH1, CD47, CENPA, INSL3, ATG2B, ACBD5, FGD6, WNK4, INTS4, C2CD5, CABP1, FUS,
SDCBP2, TGDS, ZDHHC5, GLT1D1, CHCHD5, EFEMP2, PFN1, HS3ST5, PFKP, HLA-DRA, KLHDC10, GRP, DNAJC8, ATF5, KIAA0753, TMEM158, DNAJC27, RAB32, KDELR3, OLFM1, NOTUM, MLF2, DHPS, SLC25A19, ERI1,
CEP112, TEX264, MOCS1, DMPK, RIN3, LDB1, HNRNPA1, TTYH3, C2CD4B, BNIP3L, S100A1, USP22, CCT5, EIF2AK1, SMIM3, ARRDC3, EXOSC4, GNPDA2, RASGRF1, ERP29, GLDC, ANKRD63, ZFYVE16, APOBEC1, RAB25,
NSA2, CACNA1D, NFATC1, MAPDA, GPR137, TBL1X, WFDC1, SH3BGRL3, PSD, NAA16, CDKL3, IZUMO1R, TOX3, NCDN, THTPA, SH3GL1, F2R, PIGY, MCM2, GALT, RTF2, RMDN2, MBLAC2, DHH, ZDHHC18,
SEC22A, EXT2, FGF12, LOXL1, DGKE, ARMH1, C1R, RGMA, ZNF827, NIPBL, GSG1, TM9SF2, FBXL18, STK31, ADGRG6, FMNL1, HYOU1, SLC25A25, RBMXL2, GUSB, ALYREF, ACVR1B, NF2, NEURL1, NACC1,
RBBP7, PYM1, SLC2A3, ERCC6L2, GASK1B, DYNLT3, NUPR1, PRKAG2, RGCC, NUP107, RNF167, MYO16, FANCD2, PEG3, H4C16, DUSP1, ATPSCKMT, MEGF9, MRPL34, MNS1, MFSD12, ARPC2, TPK1, SGF29, BCL7A,
HOXA1, GPHN, TMEM184B, GPR153, SSX2IP, HAPSTR1, TMEM201, GLB1, C12orf57, RARG, RPA3, MST1R, CELSR2, SOX4, RARRES2, BCL11B, AHNAK2, LIPE, SOCS7, ANP32B, MAIP1, RAPGEF3, HEATR6, EIF1AX, SMCHD1,
RBM8A, RPS19BP1, PFDN6, YWHAQ, JAK3, SEMA4D, UBR7, PCDHGB5, NRBP1, EPCAM, PADI4, UCK2, GEMIN7, WDR38, NAGS, KLF4, SSR1, BAD, ZC3H8, PLAG1, MAP3K12, IFITM5, RPRM, KLK15, MAOA,
BRCA2, SRSF2, AOX1, LRRC8D, EHMT1, TMEM177, ANKRD28, TRIP4, SLC35A2, IL11RA, DROSHA, SAA1, ARHGEF4, MTRES1, ARMH3, CCNC, ESF1, CD99L2, EIF2B1, UTP11, FBXO7, RBBP4, FASTKD1, BRPF3, SHCBP1,
MBD6, IRS2, RAI14, SDF2L1, FKBP3, RHOU, CDK13, ZNF106, HCFC1R1, SMPD4, TRIM10, PLCXD1, SH2B1, FBXL12, PINX1, MRPS6, FLJ22184, GSTO1, HES1, SMARCD1, PDCL, EPHA10, VGF, MAP4K5, USP9X,
ENO3, XKR5, DRG1, TUBB2B, RAD51AP2, EIF4E1B, MYG1, MSLN, GDF3, KIF21A, UBXN2A, TEDC1, ACTN1, TOR1B, RPP25L, HYPK, ZSWIM5, ZCWPW1, RNFT2, DNAJC9, TSC22D1, CRYGA, NECAB2, MSI2, NECTIN2,
ABR, SNX24, DHRS4, TCEA3, PGM2L1, HSF5, MITF, EPS8, DNAJC12, SIGIRR, EIF4A3, ABHD6, PI4KA, ATP5F1D, MCAT, GABRA4, LYPLA2, CLCF1, TCEA2, ZBTB2, ALX3, ATL1, SMAD7, SH3RF3, RPL21,
PLXND1, TUSC1, PRPF6, TMEM79, SSTR3, BCKDK, CHKA, KCNJ4, KRTDAP, SETDB2, H2AJ, SDHAF3, TMTC2, DFFB, SPRY2, IFITM1, ZNF335, MSI1, HES5, GFRA1, YTHDF2, ESRRA, USP12, SRD5A1, RPH3A,
STMN2, ENDOU, TTC24, FUT1, SNX3, ASB10, RFC5, TBX5, VIPAS39, ZNF644, WDR74, KCNK13, OXCT1, TINF2, EIF5A, SPOP, SAC3D1, RYK, FTL, CTSF, PIK3CD, GCA, DNAJC22, GOLM1, LRFN3,
PKD2L2, EDEM1, RTKN2, MRO, CAPN12, CBX5, ZNF629, PDE4A, TMEM168, C12orf60, PABPC4, PDLIM7, MICAL1, LIN37, AGL, ACADM, HLA-DOA, ABLIM1, WDR41, CDKN1A, DYRK1B, STYXL2, LDLR, NEK3, AOC2,
COP1, LMTK2, SOX30, CNIH4, FAM3A, PCSK9, TMEM63A, YRDC, GLRX3, CSPP1, TMEM237, NHERF4, GGT7, ANGPTL8, DCAF12, ABL1, CRELD1, PWWP2B, NR3C1, PCED1A, NCAM2, CAP1, TYRO3, KATNBL1, DPCD,
BIRC5, SOX2, ATP5MC3, FLNC, RSPH3, LBR, FHL3, POLR3G, CRIPTO, MARK2, APP, FNTB, RPS6KA4, GPR84, CHRND, ONECUT1, SDHAF4, CMTM8, SLC12A2, BRAT1, HOXD10, ZNF319, LMNA, DIP2C, SOX6,
IRX3, CNOT12, WDR54, RHOB, GABBR1, SMAD6, CHD3, TRAM1, TIPE2, PRKCZ, ADGRB1, MLXIPL, TRIM52, L2HGDH, PRELID2, SYTL1, CLCN4, OPA1, MTAP, RAB5B, EFNA4, PTGES2, TEKTIP1, TCEANC2, DKK4,
OSR2, RTN4, CATSPERZ, CTSW, ACTR2, ECPAS, ZSWIM1, TSC22D4, CRCT1, TAB1, GID8, POLR2E, APOC2, SEC22C, DIS3, TMTC4, KRTCAP2, TMEM54, MTSS1, TLX3, MAP1LC3B, MYO1C, COMTD1, RPS16, ACAA2,
OTX2, PHF11, CLDN11, PPP4C, SPRED2, PON2, GPR157, SLC16A3, SNRNP70, PDE6A, FBXL8, USB1, RAB19, TFAP4, ZC3HAV1L, MCMBP, NT5DC1, SNAP29, LRRC23, ABCB8, COBL, HOXD1, ALCAM, SLC37A3, IL22RA1,
CD9, ZNF768, TAF1C, PPP1R12A, TSPYL5, ATP6V0E2, DET1, PHF21B, SLC35F6, AATF, ELAVL3, NUDT9, SLC38A2, ZNF628, TMUB1, GALNT6, LCORL, EML6, DLX5, ZBTB44, TMEM229A, DNAAF6, ST6GALNAC2, PSMB10, PPFIBP2,
TNFSF13B, DDX4, VDAC1, CCDC142, ARID1B, EBF2, MEIG1, JOSD2, PSMC3, CEBPB, PPAN, AFMID, POLD3, DDX25, MYBL2, SHMT2, COL11A2, APOLD1, CYTH3, GSDME, MSL3, ARAP3, KHNYN, GUCY1A2, TESC,
POLN, DUSP23, SETD6, AOC3, SLC29A2, HOXC10, IFT57, ANP32E, MOAP1, DOCK1, PAQR6, METTL9, H2AX, TICAM1, MNX1, ZMAT3, SLC16A14, CFAP100, CRCP, MAPK11, ENTPD4, B4GALNT1, CGGBP1, MYLK3, C5AR1,
VAX2, MLLT1, MAPT, SLC7A9, TMEM64, ADGRB2, MUS81, NPFF, MCTS2, WDR18, CSNK1G1, GAPDH, SYPL2, CD46, AANAT, CAPN10, TRIM62, BEND6, FGF4, HOXA5, RAVER2, ATP5PB, RPP38, H3C2, RRP8,
WDR46, HSD17B1, C5orf22, COMMD3, TRIM15, FGF1, ARTN, UBL5, TIE1, GPBP1, COX19, POGK, RAB40B, STX16, MIF4GD, PRMT2IP, GSTZ1, HEXIM2, PTPRS, ARHGEF16, NFXL1, CCIN, H3C3, PLSCR3, MYCN,
ACSS2, FBXL13, IREB2, SYT17, CALM3, CYCS, SGTA, PCDHGA8, DENR, CDYL2, ABHD8, OSBPL5, FLNA, TMEM266, ALG2, ACTR8, DPYSL5, FDXR, CHMP1A, ATAD5, SPEG, TRIM44, GCNT1, GNAL, NANOS1,
RRP1B, CDS1, HRH3, ECHDC3, SCG3, CYFIP2, SPRY1, AQP7, FADS6, KCTD15, PHOX2A, SMTNL1, MTMR12, MAP4K2, PAPOLB, PRKAB2, ISL2, S1PR4, NAP1L5, TNNC2, OLIG2, HRC, GRAMD1A, MEPCE, POLM,
ALG13, HOXC12, RCBTB1, DCUN1D2, TBX2, CAB39L, SLC25A32, LST1, CCN1, AGBL5, DMRTA2, ZDHHC19, RNF168, PIP4K2C, SAPCD1, VKORC1L1, ZNF518A, MCAM, ZYX, KIAA0319L, SRGAP3, BCAS2, ILK, ID1, ARMC10,
SCAF11, UBE2L3, AGER, ZNF761, CLEC12A, EPAS1, GRHL3, TRMT2A, ZNF318, TRIM33, CALCOCO1, CHTF18, TRAF4, SLK, EFNA3, GTF2I, ATF6B, LRRTM3, CNIH3, CENPB, GPANK1, CBL, PRKX, ABCC10, ABHD17A,
FAM221A, AGAP3, IL12B, TNS3, CEBPA, DAAM1, LAMA4, MFAP2, RNASEH2B, DCAF13, LHX1, PRKRIP1, TPBG, ACADS, XRN1, TMEM53, SLF2, AKAP19, ODAD3, DYSF, BAK1, PHLDB3, PSMB6, FOXJ1, RNF112,
MMP15, CA11, CBX7, STMN1, OBI1, PCDH8, NTN3, GADD45B, RGL2, CHST12, UCHL3, FAAP20, HR, RNF17, EPB41L1, WBP2, UBE2B, DEPDC1B, KDM3B, EPHA7, AMBRA1, CAPG, FKBP8, PAIP1, DENND2C,
CCDC97, LIMK1, LSM8, FOXO6, PADI3, AKAP1, GRK6, DYNC2H1, WDR77, H4C2, ZBTB14, ETS2, RFC1, VDR, VDAC3, ALG10B, LMX1B, OTOP3, FLAD1, MTHFR, RASGRP1, TSPAN2, P2RY6, ARID5A, CCDC117,
VMA12, INTS5, BCL2L1, DLL4, TLE4, CHD9, HSPB6, CSTF2T, DNMT3L, TTC13, CARD10, DBX1, DDIT3, RPF1, CCNI, TMPRSS12, PKD2, TNS2, MTR, UNG, ZIC2, PGBDF, STXBP1, GAS2L1, NFATC2,
SPNS1, SETD3, SYNGR2, KCNH5, DEDD2, RAD52, SH3PXD2A, TNFRSF1A, FAM168A, TADA2A, ATP6AP2, NEXMIF, RASSF3, NOL3, GTSF1L, ZFR2, PABIR1, ACOT2, PRKCA, SYNPO, DUSP28, SESN2, PTOV1, PDCD6IP, SLC7A6,
TARBP2, RUNX1T1, TRAF1, MCRS1, ZNF790, TNK2, ARL6IP1, ZSCAN5B, POLDIP2, DNAJC30, NCOR2, TEAD4, CHCHD7, PDRG1, MAP7D1, ASTN2, DLX3, RAP1B, CDC25B, PPP1R1B, RASA1, EIF5A2, KAT7, GNG4, DTYMK,
THAP3, SCYL3, MEST, SYNE2, GPX3, PRRT3, CDC42EP4, HMGB1, SDC4, KEAP1, RAB3IL1, HSPE1, UBAC1, EDN1, JADE1, SEC61B, UNC13A, CNN2, STK39, PFN4, FDX2, DCTN2, TAF8, ZIC5, TRIM24,
CUL7, BTBD9, PLRG1, EIF2S3, BAHD1, GNL2, NCOA3, HACL2, PTPDC1, EIF3A, GGA1, POFUT3, SCAMP2, GEM, NUDT8, POLDIP3, LHX3, MCCC2, TMEM40, TRPM4, SSH1, SLC8B1, PPP4R2, EDC4, TMEM268,
RIPK3, ICAM4, KCTD12, CTR9, POLR1H, CSTB, GAMT, NNAT, TYK2, MDK, PEX10, OPALIN, GPCPD1, CBX6, ZNF24, SVIL, PSMC6, PRRC2A, NANOG, CWC27, ZFHX2, NIFK, ITGB1, GTF2IRD2, METTL13,
RNF145, FKRP, ANKRD42, FBXW2, ZNF346, SLC48A1, VARS2, IGFBP3, ANKMY1, C20orf96, CRIP1, IFITM2, TGIF1, CEMIP, NKAIN3, ANK1, TUBB4B, KIF1C, AHDC1, SH2B3, GALP, METTL3, COX7A2L, GRIN2D, INIP,
SEC23A, RHOD, PPP1R2, ZNF280D, UBE2E2, KIF14, ZNHIT3, BARD1, TM9SF3, HSBP1, ACBD7, LONP1, NUP62, PTPRG, NAIF1, NKIRAS2, SMAP1, CMC1, PBX3, PCDHGA2, SYP, MEX3D, NDUFA6, ZC3H12A, RAD9A,
PTPN18, PTPN13, NSUN5, METTL27, PTGES3, CATSPER2, PTPN9, PDE9A, ZNF428, EGR1, OTOS, STK40, PDZD4, KCNC4, MYL12B, SALL1, HSPB1, FOXL1, FAM228B, BGLAP, FSIP1, PIP4K2B, NHLRC1, STAG3, HYKK,
RRAD, IKBIP, STEAP3, TMED9, ICAM5, ADCY4, ATE1, ITPKA, DPY19L3, VSTM2B, SIX2, STX5, LOC101928991, HSF4, NCBP3, TMEM107, MOV10, MED6, SOCS2, BRIP1, CTNNAL1, ZNF585A, KLF9, TMEM121B, GTF2H3,
SMARCA5, ATG5, SEC23IP, EVA1B, BMPER, TEX19, QTRT1, BCL11A, NFKBIA, PLSCR4, TCHP, YEATS4, CMAS, SLC9D1, IL18, MDC1, CBLN3, ACTR10, RNF103, SCUBE3, NKAPL, CBARP, TIMM10, USP48, DYRK1A,
FOXF1, WNT7B, DHX15, PPP1R15B, CCDC9, ZNRF4, WTIP, RAD50, WBP11, LTB4R, JPH4, EYA4, GPR3, ADK, RCAN2, MBP, FBXO42, SMYD3, KLHL9, SLCO2A1, KCTD17, RPL10A, ALDH2, SLX1B, DUT,
SRXN1, TAP1, RAB4B, HOXD13, EDC3, AQP2, MTHFD2, CYRIB, COX6B2, SUSD4, UBB, ATP5IF1, DIPK2A, OTX1, NDUFAF5, IFT27, IGF1R, HORMAD2, H3C6, DGKA, C16orf90, ANK3, ID2, SEC63, ACAD8,
HEMK2, ZNF565, DBI, GAB1, CIDEB, POLR2M, MAZ, LCAT, NPB, PATL2, TSPAN4, ETAA1, BOLA2, CETN3, USH1G, TEX12, C6orf136, RCAN3, MED26, DDAH1, TLX2, UBXN1, OGDHL, LRRC61, TSSK1B,
SON, CTXN1, RAP1GDS1, EZH1, DAP3, C8orf48, LCE5A, OPLAH, ADAMTS19, EHMT2, GUK1, SLC25A33, KIF20A
